UMP biosynthetic process
Danio rerio, Gene Ontology annotations

The chemical reactions and pathways resulting in the formation of UMP, uridine monophosphate.

Identifier: GO:0006222
Synonyms: UMP anabolism; UMP biosynthesis; UMP formation; UMP synthesis
Parent terms: is a pyrimidine ribonucleoside monophosphate biosynthetic process; is a pyrimidine ribonucleotide biosynthetic process; is a UMP metabolic process
Child terms with annotated genes: 'de novo' UMP biosynthetic process (2); UMP salvage (7)
Aspect: biological process
Evidence codes: IBA biological aspect of ancestor; IEA electronic annotation

Genes annotated directly (1):
- umps (uridine monophosphate synthetase): involved in, IBA; IEA

Further genes annotated to more specific terms (8):
cad, si:ch211-243j20.2, uck1, uck2a, uck2b, uckl1a, uckl1b, upp1
